Gene set: ATP-dependent 3'-5' RNA helicase activity (GO:0034459)
Species: Drosophila melanogaster
Database: FlyEnrichr library GO Molecular Function 2018
Set type: genes annotated to a Gene Ontology molecular function

Genes (14):
- ath (athos)
- bgcn (benign gonial cell neoplasm)
- CG1582 (uncharacterized protein)
- CG3225 (uncharacterized protein)
- CG32533 (uncharacterized protein)
- CG8915 (uncharacterized protein)
- Dhx15 (DEAH-box helicase 15)
- kz (kurz)
- l(2)37Cb (lethal (2) 37Cb)
- mle (maleless)
- pea (peanuts)
- Prp16 (pre-mRNA processing factor 16)
- Rhau (RHAU helicase)
- spn-E (spindle E)
